# RASSF6

Organism: Homo sapiens
Source: Harmonizome dataset Pathway Commons Protein-Protein Interactions
Set type: interacting protein
Association: protein-protein associations from low-throughput or high-throughput protein-protein interaction data
Measurement: association by data aggregation

Ras association (RalGDS/AF-6) domain family member 6. This gene encodes a member of the Ras-association domain family (RASSF). Members of this family form the core of a highly conserved tumor suppressor network, the Salvador-Warts-Hippo (SWH) pathway. The protein encoded by this gene is a Ras effector protein that induces apoptosis. A genomic region containing this gene has been linked to susceptibility to viral bronchiolitis. Alternative splicing results in multiple transcript variants and protein isoforms. [provided by RefSeq, Jul 2012] (NCBI Entrez Gene Database, 166824)

Genes (20):
- AMY1A (amylase alpha 1A)
- ANXA1 (annexin A1)
- CDC37 (cell division cycle 37, HSP90 cochaperone)
- MAP1B (microtubule associated protein 1B)
- MAP1S (microtubule associated protein 1S)
- MDM2 (MDM2 proto-oncogene)
- MOAP1 (modulator of apoptosis 1)
- RASSF1 (Ras association domain family member 1)
- RASSF2 (Ras association domain family member 2)
- RASSF3 (Ras association domain family member 3)
- RASSF4 (Ras association domain family member 4)
- RASSF5 (Ras association domain family member 5)
- SAV1 (salvador family WW domain containing protein 1)
- SLMAP (sarcolemma associated protein)
- STK3 (serine/threonine kinase 3)
- STK4 (serine/threonine kinase 4)
- STRN (striatin)
- UBC (ubiquitin C)
- VAPA (VAMP associated protein A)
- XPO6 (exportin 6)

Link: http://www.ncbi.nlm.nih.gov/gene/166824
